# acetylcholine biosynthetic process

Organism: Rattus norvegicus
Source: Gene Ontology annotations
Aspect: biological process
Evidence codes: IBA biological aspect of ancestor; IDA direct assay; IEA electronic annotation; IMP mutant phenotype; ISO sequence orthology; ISS sequence or structural similarity

The chemical reactions and pathways resulting in the formation of acetylcholine, the acetic acid ester of the organic base choline.

Genes annotated directly (3):
- Chat (choline O-acetyltransferase): involved in, IDA PMID:126256; IDA PMID:334962; IDA PMID:4008917; IDA PMID:6854006; 1 more
- Slc44a4 (solute carrier family 44, member 4): involved in, ISS; IEA; ISO
- Slc5a7 (solute carrier family 5 member 7): acts upstream of or within, ISO | involved in, IMP PMID:10649566; ISS; IBA; IEA; 1 more

Identifier: GO:0008292
Synonyms: acetylcholine anabolism; acetylcholine biosynthesis; acetylcholine formation; acetylcholine synthesis
Parent terms: is a acetylcholine metabolic process; is a biosynthetic process
